Organism: Xenopus laevis
Source: Alliance of Genome Resources disease annotations
Evidence codes: IEA electronic annotation

Associated genes (2):
- camta1.L (calmodulin binding transcription activator 1 L homeolog): implicated via orthology, IEA based on CAMTA1 (Hsa)
- camta1.S (calmodulin binding transcription activator 1 S homeolog): implicated via orthology, IEA based on CAMTA1 (Hsa)

Disease: nonprogressive cerebellar ataxia with mental retardation
An autosomal dominant cerebellar ataxia that is characterized by early onset of nonprogressive cerebellar ataxia, developmental delay, intellectual impairment and cerebellar atrophy, and has material basis in autosomal dominant inheritance of mutation in the CAMTA1 gene.
Identifier: DOID:0050998
Synonyms: CAMTA1-related condition; CAMTA1-RELATED DISORDERS; CANPMR; CECBA; CEREBELLAR DYSFUNCTION WITH VARIABLE COGNITIVE AND BEHAVIORAL ABNORMALITIES; NONPROGRESSIVE CEREBELLAR ATAXIA WITH INTELLECTUAL DISABILITY
Parent terms: is a intellectual disability; is a autosomal dominant cerebellar ataxia
